hsa-miR-4734
Homo sapiens, Enrichr library TargetScan microRNA 2017

Set type: predicted targets of a microRNA
Resource: http://www.targetscan.org/

Genes (934):
AAGAB, ABAT, ABCB5, ABCC3, ABHD2, ABHD5, ABL2, ACTA1, ACVR2B, ADAP2, ADARB1, ADARB2, ADCK1, ADCY5, ADCY9, ADD2, ADGRB1, ADGRD1, ADGRG1, ADGRG5, ADGRL1, ADPRHL1, AGAP3, AJAP1, AKT1,
ALDH3B2, ALG1, ALOX15B, ALPK3, ALS2CL, ANAPC2, ANGPT2, ANK1, ANKRD13A, ANKRD52, ANKRD54, ANKS1A, ANKS6, ANO7, AP1M1, AP2A2, APBA2, APH1B, APLNR, AQP2, ARC, ARHGAP27, ARHGAP35, ARK2C, ARRB1,
ARTN, ASB13, ASCC1, ASIC1, ASPH, ASPNAT, ATG9A, ATP11A, ATP1A4, ATP7B, ATXN2, AXL, B3GALT5, B3GALT6, B3GAT1, B3GNT7, B4GALT1, B4GALT6, BAHCC1, BARX1, BATF, BAZ2A, BBS1, BCAP31, BCDIN3D,
BCL2, BCR, BICRA, BICRAL, BIN1, BIRC5, BLCAP, BLOC1S1, BMP7, BMP8A, BNC2, BOK, BORCS6, BRD1, BRD3, BRF1, BRME1, BRPF3, BRWD3, BSG, BTBD2, BTNL8, C10orf55, C16orf82, C19orf25,
C1orf226, C1QL4, C1QTNF1, C22orf23, C8orf33, CA12, CAB39L, CABLES2, CACNA1A, CACNA1C, CACNA1E, CACNA1I, CACNA2D4, CACNG7, CACTIN, CALML3, CALR, CALY, CAMK2A, CAMKK1, CARINH, CARM1, CASS4, CAVIN1, CBFA2T3,
CBX7, CCDC149, CCDC174, CCDC71L, CCDC85C, CCDC92, CCDC93, CCDC9B, CCKAR, CCL22, CCM2L, CCND1, CCND2, CCND3, CCNJL, CCNYL1, CD209, CD80, CD81, CD8A, CD99L2, CDC14B, CDC42BPA, CDIP1, CDK3,
CDKN1C, CDR2L, CEACAM3, CELSR2, CERK, CERS6, CHST11, CHTF18, CIAO3, CIT, CLDN5, CLUH, CLYBL, CMIP, CNIH2, CNN1, CNPY3, COL11A2, COL5A1, COL6A1, COL6A2, COL6A6, COL8A2, COLGALT2, COMT,
COQ4, CORO1A, CORO7, COX15, COXFA4L2, CPLX1, CPSF4, CPSF7, CPTP, CRAMP1, CRISPLD2, CSAD, CSDC2, CSF1, CTRB2, CTSA, CTU1, CTXN1, CUL1, CUX1, CX3CL1, CXCL12, CXCL16, CYB5B, CYCSP5,
CYP21A2, CYSLTR2, CYTH4, DACT2, DBF4B, DCAF10, DCUN1D2, DDA1, DDC, DES, DGCR6, DGCR6L, DGKD, DHX37, DIAPH1, DIDO1, DIMT1, DIO3, DIP2A, DIP2C, DISP2, DLGAP1, DLK1, DMAC2, DMRTA2,
DMWD, DNAAF5, DNAJA3, DNAJB8, DNAJC5, DOHH, DOK7, DPEP3, DPF1, DPM2, DPP3, DPP6, DPYSL2, DPYSL4, DRAXIN, DSCAML1, DUSP7, DUSP8, DVL1, E2F3, EBF4, ECE1, ECM1, EDA, EDNRA,
EEF2, EFNA2, EFNB2, EIF2AK1, ELAC2, ELAVL1, ELAVL3, ELFN2, ELL, ELL2, ELMOD3, ELP3, EMILIN1, EML6, EN2, ENPP7, ENTPD1, EP400, EPHB4, ERBB2, ESPN, EVL, EWSR1, EXOC3L4, EYA3,
EZR, FA2H, FADS2, FAH, FAM117B, FAM222A, FAM32A, FAM53B, FAM78A, FAM86C1P, FASN, FBLIM1, FBLN2, FBRSL1, FBXL18, FBXO28, FBXW8, FEV, FGD5, FGF8, FIBCD1, FKRP, FLCN, FLRT1, FLVCR1,
FN3K, FN3KRP, FOSL2, FOXD4, FOXD4L3, FOXD4L4, FOXD4L5, FOXD4L6, FOXK1, FOXL1, FOXN4, FOXP4, FRMD4A, FSHB, FXYD1, FZD2, FZD3, FZR1, GAB2, GALNT17, GALNT2, GALNT9, GATA4, GATAD1, GATD3,
GFRA2, GGA2, GGT6, GHDC, GIGYF1, GIGYF2, GIMAP1-GIMAP5, GIMAP5, GINS4, GJD3, GLIS1, GLT1D1, GM2A, GMDS, GML, GNAL, GNAT1, GNPTG, GOLGA3, GOLGA7, GPC1, GPER1, GPI, GPR156, GPR161,
GPRIN1, GRAMD1C, GRAMD2A, GRAMD4, GRB10, GRHL3, GRIK5, GRIN2D, GRK6, GRM4, GRM6, GSTM2, GYS1, H6PD, HABP4, HAP1, HAPLN4, HDAC10, HDLBP, HECTD3, HEG1, HES2, HES5, HIGD2A, HINFP,
HIP1R, HMX2, HOXA7, HOXB13, HOXC5, HOXC6, HPCAL1, HR, HS6ST3, HTT, IER2, IER5, IFITM10, IFT46, IGF1R, IGF2, IGFBP5, IGSF9B, IL17C, IL17REL, IL34, IL36RN, ING5, INKA2, INS,
INSIG1, IQCE, IQSEC1, ISCA2, ISLR2, ISY1-RAB43, ITCH, ITGA2, ITGBL1, ITPK1, ITPR2, IVL, IZUMO4, JAK3, JCAD, JPT1, JRK, KAAG1, KAZN, KBTBD11, KCNA5, KCNA6, KCNC1, KCNE1, KCNK10,
KCNQ1, KCTD15, KDELR2, KIAA0232, KIAA0319, KIAA0930, KIAA1671, KIF13B, KIF21B, KIFC3, KLC1, KLHDC10, KNDC1, KRT6A, KRT82, KRTAP2-2, KYAT1, LARP4B, LASP1, LCA5, LCNL1, LDAF1, LDLRAD4, LDLRAP1, LDOC1,
LETM1, LGALS7, LGALS7B, LHB, LHFPL3, LHX3, LIMD2, LINC01465, LINC02693, LMNB2, LMO4, LMTK1, LMTK2, LMTK3, LRCH1, LRFN1, LRP12, LRPAP1, LRPPRC, LRRC10B, LRRC14, LRRC46, LRRC59, LRRC61, LTBP2,
LY6S-AS1, LY9, LYL1, LYNX1, LZTS1, LZTS3, MACROD1, MADD, MAF1, MAFK, MAMLD1, MAMSTR, MAN1B1, MANBAL, MAP2K7, MAPK8IP3, MAPK9, MASP1, MCF2L2, MCRIP1, MECP2, MED11, MED15, MED22, MELTF,
METTL6, MGRN1, MICAL3, MICU1, MIEF1, MIMS1, MINAR1, MIR1915HG, MKNK2, MLLT1, MLLT10, MLYCD, MMGT1, MMP14, MMP25, MOB3A, MOBP, MRGPRF, MTFR1L, MTHFR, MTNAP1, MTRNR2L1, MTSS2, MUC20, MYH9,
MYL6B, MYLK4, MYO1A, MYO1H, MYO3A, MYO7B, N4BP2, NAA60, NADK, NATD1, NCAPD3, NCBP3, NCCRP1, NCLN, NCS1, NDRG1, NDRG4, NDST1, NDUFS1, NDUFS6, NDUFS8, NFASC, NFATC1, NFIA, NFIC,
NFIX, NHERF1, NINL, NLGN2, NMT1, NOB1, NOTCH1, NOXRED1, NPB, NPL, NPTX1, NRARP, NRG3, NSD2, NSG2, NSMF, NT5C, NTN1, NTNG2, NTRK2, NTSR1, NUDCD3, NUP62, NXPH2, NXPH3,
NXPH4, OAS2, OGFOD2, OLFM1, OLIG1, OLIG3, OPA1, OPRL1, ORAI2, ORAI3, OSBPL3, OSCAR, PACSIN1, PACSIN2, PALM, PANK1, PARD6G, PARG, PARP9, PARVA, PATZ1, PAX1, PAX7, PBX1, PCSK6,
PDE4C, PDE4D, PDGFA, PHETA2, PHF21B, PHKA2, PIMREG, PKNOX2, PLA2G15, PLAT, PLEKHG2, PLEKHG4B, PLEKHM3, PLGLB1, PLGLB2, PLIN4, PLXNA1, PLXNA4, PLXNB2, PLXNC1, PMM2, PMPCA, PNKD, PNMA5, PNMA8B,
PNOC, POFUT2, POLR3H, PPFIA2, PPM1F, PPP1R16B, PPP1R3G, PRC1, PRCD, PRDM12, PRELP, PRIMA1, PRKAR1B, PRKCA, PRKCG, PRKCQ, PRKCZ, PRKX, PRMT1, PRUNE2, PSME3, PTDSS2, PTMA, PTOV1, PTPN1,
PURB, PWWP2B, PXDC1, PXDN, PXN, RAB11FIP3, RAB11FIP4, RAB17, RAB20, RAB3B, RAB3IP, RAB43, RABL2B, RAD51AP1, RALGPS1, RAMP3, RAPGEF1, RAPGEF5, RARA, RASA3, RASGEF1C, RASSF7, RBM33, RBPMS, RCC2,
RCHY1, RCN1, RCN3, RDH13, REEP2, RERE, REXO1, REXO1L1P, RFX2, RFX7, RFXAP, RGMA, RGS1, RGS14, RGS16, RGS19, RHPN1, RIMOC1, RIN3, RNF144A, RNF187, RNF216, RNF222, RNF40, RPRM,
RPTOR, RRP1B, RTL6, RTN2, RTN4RL1, RUNX2, RXRA, RXRB, SAMD10, SAMD12, SAMD9L, SAPCD2, SCRT2, SDC1, SDF4, SEC23A, SECTM1, SEPTIN9, SERPINB8, SESN2, SF3B2, SGSM2, SH3BGRL3, SH3GL1, SH3GLB2,
SHANK2, SHPK, SIK1, SIX2, SLC15A1, SLC16A3, SLC22A23, SLC25A10, SLC25A25, SLC25A42, SLC29A2, SLC2A4RG, SLC35A2, SLC35B4, SLC36A2, SLC38A1, SLC38A12, SLC66A2, SLC6A6, SLC6A9, SLC7A5, SLC9A8, SMAD3, SMARCD2, SMCO4,
SMCR8, SMG1, SMPD4, SNPH, SNRPB, SNX20, SNX29, SNX8, SOAT1, SOCS1, SOD3, SORBS3, SORCS2, SOX11, SOX12, SOX18, SOX8, SP3, SPECC1L, SPHK2, SPI1, SPOCK2, SPON2, SPPL2B, SPPL3,
SPSB4, SPTB, SPTLC3, SRCIN1, SRGAP2, SSTR2, ST3GAL2, STAM2, STIMATE, STK11, STON1, STPG1, STRADA, STUM, STX16, STX17, SUFU, SULF1, SUMO3, SYNDIG1, SYNGR1, SYT12, SZT2, TAOK1, TAPBP,
TBC1D21, TBC1D22A, TBC1D25, TBL1XR1, TCERG1L, TCF25, TCF7, TDRD9, TENM4, TESMIN, TET3, TFEB, TGFA, THY1, TIMM44, TIMP3, TK2, TLCD3A, TLE3, TLN1, TLR4, TMC4, TMCC2, TMEM120B, TMEM138,
TMEM184A, TMEM185A, TMEM200B, TMEM235, TMEM240, TMEM25, TMEM63A, TMUB1, TNFSF12, TNN, TNS4, TOM1L2, TP73, TPRN, TRAF3, TRAPPC10, TRAPPC14, TRARG1, TRIM36, TRIM4, TRIM41, TRIM46, TRIM54, TRIM7, TRIR,
TRPC5, TRRAP, TSC22D1, TSGA13, TSKU, TSPYL2, TSPYL6, TTBK1, TTC23, TTC9, TTYH3, TYW3, U2AF2, UBAP1, UBE2E2, UBE2O, UBL4A, UCK2, ULK3, UMODL1, UMPS, UPP1, USP20, USP22, USP36,
USP40, VAX1, VAX2, VENTX, VIPR2, VSIR, VWA1, VWA3A, WARS1, WAS, WBP1, WBP1L, WDR20, WDR4, WDR5, WFIKKN1, WIPF3, WWP2, XAF1, XPNPEP3, YDJC, YIPF3, YKT6, YPEL1, YPEL5,
ZBED1, ZBED3, ZBTB3, ZBTB34, ZBTB40, ZC3H18, ZC3HAV1, ZCCHC2, ZDHHC7, ZDHHC8, ZFAT, ZFHX4, ZFPM1, ZFTA, ZIC2, ZNF155, ZNF2, ZNF343, ZNF362, ZNF385C, ZNF398, ZNF423, ZNF467, ZNF488, ZNF500,
ZNF512B, ZNF561, ZNF562, ZNF607, ZNF627, ZNF629, ZNF747, ZNF771, ZZEF1
